pcsk5
Homo sapiens, Harmonizome dataset GeneRIF Biological Term Annotations

proprotein convertase subtilisin/kexin type 5. This gene encodes a member of the subtilisin-like proprotein convertase family, which includes proteases that process protein and peptide precursors trafficking through regulated or constitutive branches of the secretory pathway. The encoded protein undergoes an initial autocatalytic processing event in the ER to generate a heterodimer which exits the ER. It then sorts to the trans-Golgi network where a second autocatalytic event takes place and the catalytic activity is acquired. This encoded protein is widely expressed and one of the seven basic amino acid-specific members which cleave their substrates at single or paired basic residues. It mediates posttranslational endoproteolytic processing for several integrin alpha subunits and is thought to process prorenin, pro-membrane type-1 matrix metalloproteinase and HIV-1 glycoprotein gp160. Alternative splicing results in multiple transcript variants, some of which encode distinct isoforms, including a protease packaged into dense core granules (PC5A) and a type 1 membrane bound protease (PC5B). [provided by RefSeq, May 2014] (NCBI Entrez Gene Database, 5125)

Set type: biological term
Association: gene-biological term associations from literature-supported statements describing functions of genes
Measurement: association by literature curation

Genes (2):
GDF11, PCSK5
